Organism: Rattus norvegicus
Source: Rat Genome Database disease ontology annotations
Evidence codes: ISO sequence orthology; ISS sequence or structural similarity

Genes annotated directly (1):
- Gnmt: ISO from OMIM; ISS from MouseDO

Disease: glycine N-methyltransferase deficiency
A hypermethioninemia characterized by autosomal recessive inheritance of persistent isolated hypermethioninemia without cystathionine beta-synthase deficiency, tyrosinemia type I, or liver disease that has material basis in homozygous or compound heterozygous mutation in the GNMT gene on chromosome 6p21.
Identifier: DOID:0111037
Synonyms: GNMT deficiency; GNMT-related condition; hypermethioninemia due to glycine N-methyltransferase deficiency; hypermethioninemia due to GNMT deficiency
Parent terms: is a hypermethioninemia
